Organism: Danio rerio
Source: FishEnrichr library Phenotype GeneRIF Predicted zscore
Set type: genes predicted for the term from their co-expression with genes already linked to it

Genes (93):
acvr1l akap12b akt2 alcamb apela aplnrb atoh1a atp2b1a aurka bmp2b bms1 ccnd1 cdc25b cdc6 cdt1 chd7 crabp2b csad ctcf ctnna1 ctnnb2 ddx27 ddx39ab dhx16 dkc1
dtl dvl2 efnb2b elavl1a esco2 etv4 ezh2 fbl fgf10a fgf10b fgf3 fzd7b galnt3 gata6 gdf3 gfi1aa gpc4 gspt1l hcfc1a hdac1 heatr1 her5 hspb1 irx7 itga5
kif5ba klf17 lft1 mdm2 med24 metap2b nanog ncapd2 ncaph nucleolin otol1a pak4 pcsk5a pnn pou5f3 rac1a racgap1 rbm24a rbmx ror2 s100s sae1 sall4 sfrp1a slc17a8
slc43a1a smad5 smarca4a snai1a snu13b sox3 ssrp1a stm tbx16 tdgf1 tmc2a tnpo2a tp53 ttk uhrf1 vangl2 vox wdr43

Gene list: auditory epithelial support cell
